mania
Homo sapiens, Harmonizome dataset GWASdb SNP-Phenotype Associations

A state of abnormally elevated or irritable mood, arousal, and or energy levels. (Human Phenotype Ontology, HP_0100754)

Link: http://jjwanglab.org/gwasdb/gwasdb2/gwasdb2/go_trait/HP:0100754
Set type: phenotype
Association: gene-phenotype associations by manual GWAS curation
Measurement: genetic association by data aggregation from genome-wide association and other genetic association studies

Genes (1870):
ASIC2, TRIM26, ITIH3, MIR137HG, LMAN2L, ANK3, MAD1L1, NCAN, CNNM2, SDCCAG8, SYNE1, CACNA1C, POLR1H, PALB2, TSNARE1, AS3MT, NT5C2, MRM2, BTN3A2, DGKH, INTS7, FBLN1, MYO5B, LOC285819, ABI3BP,
BTN2A1, ITIH1, TENM4, CACNB2, CSMD1, LOC100507195, ADAMTS16, GPC6, CADM2, VWA8, EGFR, MCTP1, PRSS35, TRANK1, DPY19L3, PBRM1, MUCL3, TCF4, TOP6BL, CNTNAP2, NFIA, SPCS1, GLT8D1, GNL3, NEK7,
PHF8, NEK4, PHF7, MACROD2, MGAT4A, NALCN, RERE, DOK5, RBMS3, LOC100507564, BRD2, SPTLC1, PALS2, TSPAN8, B3GALT5, LAMP3, NCKAP5, NUMB, DIPK1A, TRAIP, SLC4A4, LRRTM4, ADAM19, SLC35F4, PGPEP1,
CTSF, BPI, CAMKMT, CDC25B, TMEM132C, CACNB3, KCNMB2, TLE4, DMTF1, CGNL1, SAA2, GOLGA3, TMEM243, MUC22, FAM151B, PDLIM3, LINC00578, ANKS1B, ZNF490, HNRNPC, KIF21B, RFX2, CMTM8, GRIK5, ATP8B3,
SGO1, TDRD9, EFNA5, PRKAG2, DPP10, MYO18B, GPM6A, PPP2R2B, ZFYVE16, LINC02694, GABRB1, TMCC3, IFT88, MSRA, GARNL3, NLRC5, PAQR5, ABCD1, FOXO6, RASIP1, CRACDL, ST3GAL1, VAT1L, SORBS1, CDKN1A,
NKAIN2, ITPR2, LINC00113, PTPRG, RPL5, RBFOX1, GDA, VPS13C, BRWD1, PRSS3, KIAA1549L, NPAS3, CACNA2D3, POLR1D, MYOM3, SMARCAD1, COL4A2, ATP6V1B2, SEMA3A, NTM, MRTFA, NFIX, TMCC1, PDE3A, ATP8A2,
CTSH, NALF1, FSTL4, FHIP1B, FNDC3B, RASSF4, ABCA1, FRMD3, BASP1-AS1, ZMIZ1, AUTS2, CACNA2D1, DMD, NGF, GRIK1, SNORC, KAT2B, ADAMTS14, ENTREP1, TMEM63C, KMT2A, TTC39B, CELF5, ZZEF1, DLC1,
ZNF385D, KIF5B, HECW2, CNTN6, RALBP1, TACC1, RGS6, MARCHF5, CRYBB1, C15orf32, COL28A1, SIAE, ERC2, ADAMTS6, NTRK3, SVEP1, PRKCH, NCOA5, MAGI1, CREG1, FGD2, CNTN4, MCTP2, INPP4A, GARRE1,
NREP, PRPF3, CTNND2, BCAS1, GRIN2A, MCC, SNX8, TTL, RNPEPL1, CLEC17A, KDM4C, NEURL1, ABLIM1, CAPN13, WDR37, EML6, SETD4, LINC02906, COMMD10, HDAC4, FAT4, ZNF804A, HYCC1, MYOM2, DOCK6,
WSCD2, PTPRN2, TCF7L1, RGS5, SPACA6, ATL2, MAPK10, PTBP2, LINC00558, KCNS1, SNTB1, WHRN, CNTN1, PCBP3, LRRC7, VRK2, PRKCE, FHOD3, FANCL, TRDN, DYSF, RIN3, SEZ6L, MYO16, UOX,
SNAP91, GRIK2, ADAMTS19, WWC3, LOC100133207, DTNA, CACNA1D, NCAM2, FUT9, BCAP31, MMP20, VIPR1, ITGBL1, CACNA2D4, MAGI2, CYFIP2, LPP, GABRG1, ZMAT4, FRMD6, USH2A, SORCS2, LNX2, POU2F3, FBLN2,
TRPC6, ADRA1B, CTNNA3, ADGRL3, LINC03033, STK4, ANK2, RBM20, SBF2, NCR2, COL2A1, SH3PXD2A, DENND1A, FOCAD, SDK1, DENND5B, ANXA10, BTRC, CENPO, ARL15, PID1, TOX2, SPRED2, SLC28A3, PLCG2,
STX18, FHIT, AGBL4, ITPRIP, MYO5A, PTPRD, RADIL, TOM1L1, GAS7, TRAM2, CCDC148, RYR3, PRKAB1, GRAP2, CCSER1, JAZF1, SEMA4A, DNAAF9, ARHGEF10, SFI1, SDC2, ARAP3, SEMA6A, PPM1H, FRY,
DLX6-AS1, MGMT, ATXN7, ZNF716, SLC67A2, TRPC7, DGKI, SPON1, MACROD1, ROR1, GABARAPL1, PEPD, AMPH, MYOF, CRIM1, CAMK1D, SLC1A2, CLSPN, LDLRAD3, WRN, TMEM233, TCERG1L, SLC24A3, CNTNAP5, CUL5,
ENTPD5, CCNH, FGF14, ATXN1, WBP2NL, VTI1A, SEPTIN3, SCARA5, PAQR8, IRF2, GABRR2, DAB1, TMEM132D, PDZD8, SATB1, GRM1, MIR100HG, PDE4B, DRAM2, PDE10A, CELF4, KYNU, CDH4, MYL2, ZC3H18,
TMPRSS4, PRKCQ, WWOX, FANK1, LOC100132330, VGLL4, SLC28A1, GRHL2, NID1, GMDS, DNAH9, EPHB1, COP1, TBC1D15, IMPG1, COL11A1, BTBD16, CMIP, STMN4, ATP10A, LRRIQ1, COL13A1, MYL1, BTAF1, PRIM2,
NAV3, NAGA, NOS1AP, UST, USP34, ANKLE2, LOC100505853, SMAD5, OTC, SPATA8, THTPA, MPZL2, COL19A1, RFTN1, PABPC4L, KIF5A, PPFIBP2, FUT4, PKIA, TBCD, MGAT5, SYNPR, ST18, BBS4, SERPINB11,
EYA4, SGCZ, GUCY1B2, IGF1, CATSPERB, CDH13, CYP3A43, RANBP3, MED26, BIVM, PCMTD2, ZGRF1, CARS2, SLC3A1, SCN8A, LRP8, DNM1L, PTPRT, PRICKLE1, LTAP1, GFRA1, UBAP2L, FER, NAALADL2, ATP8B4,
SLC12A8, PALLD, NRG3, SPTBN1, CFAP299, TMEM268, ADNP2, PLA2G4C, STK32B, INSIG2, BCL11A, HNRNPLL, MGAM, FRMPD4, UNC80, PCIF1, GUCY1B1, ASTN2, FMNL2, CLMN, PTER, LOC100288974, IRAK2, ATP6V0A4, CDS2,
TTLL6, HACD2, MPRIP, ARHGAP22, ABHD16A, SORL1, FRAS1, CUX1, LY75, DGKB, PDE4D, RGS17, PPP2R2A, WIPI2, BIVM-ERCC5, PCOLCE2, MYH11, DCC, SCUBE1, TMEM51, ACTR3B, PCDH15, PIGT, TSPAN18, ZNF195,
FAM13A, SLAIN1, KCNG4, KIAA1671, ADPGK, ADAMTS17, IGSF5, NSMCE1, DDX60L, TRIM9, PSD3, ARHGEF26-AS1, KCNMA1, SLC14A2, FBXL17, APOOL, PIWIL4, LMNTD1, MAGEL2, DECR1, ABTB2, MAMDC2, GTF2A1, KDM5B, DSCAML1,
MTR, RAPGEF4, PTPRU, KCND2, PMFBP1, MAGOH, CTNNA2, SMYD3, ZFYVE28, ADAMTS2, DDX27, RASA3, SDHAF3, SLC47A2, STARD13, RGS3, HDAC9, SLIT3, IRAG1, PCLO, CLDN10, LOC100129027, ZNFX1, SH3KBP1, CDKAL1,
COX20, SIL1, GREM2, MEP1B, NRXN1, LARS1, ADGRD2, SLC38A10, PPFIBP1, PES1, RNASET2, VPS13A, DTHD1, SLC35A5, FER1L6, CTIF, AKAP1, RNF144B, RRP1, LMO3, KANK1, GOT1, DAPK1, SPP2, SLC39A11,
SUPV3L1, TNR, TSHR, PSMD14, PDE7B, TAB2, DLG2, EFHC1, KCNQ3, FAM107B, DPYD, KDM3B, MAPKAP1, TPRG1, EDNRB, KYAT3, CDC42BPB, LRP1B, PLD1, ERMAP, SHOC1, CCDC25, SMIM21, DIS3L2, TF,
ESRRG, CNGA3, ATP4B, TMEM108, ISM1, ZCCHC2, CPED1, FAM81A, KDM1B, POLR1HASP, CNTN3, SLC38A1, NUBPL, PRKG1, TWF1, SSPOP, OR4K13, TRPV2, DOK6, DSCAM, RPRD1B, AKAP13, HPGDS, LARS2, JAZF1-AS1,
OLA1, GALNT10, PTGIS, CARTPT, BBS7, PDGFB, TTLL9, MEST, SHLD1, CPXM2, LRRC4C, ZNF37A, RASD2, OR52E2, KDR, RAB3C, PLSCR4, PKNOX2, CERCAM, NR3C2, PAX5, NTRK2, EEPD1, FAM171A1, SYT2,
LTBP2, ANKFN1, TMEM156, QKI, HS3ST4, TIAM2, LOC100506082, SAMD5, SLC22A15, SERINC5, SACS, B3GAT2, NRXN3, MEGF6, EXO1, OVCH1, SCLY, MAOB, SULF2, SP2, XRCC4, FFAR4, INTS9, WDR11, LIMCH1,
MALRD1, DDX4, CXCR1, PHACTR2, HPN, ROBO2, LOC100506457, PIAS1, KDM4B, TNFRSF10D, PREPL, UNC13A, VAMP4, ENOX1, ZNF638, SLC25A21, CD93, GALNT18, PRKCZ, PLCB1, ACAD10, LCP1, MSRB3, ROBO1, LOC100505938,
PDZRN4, LOC100506985, ADGRG5, SPATA17, ZC3H12C, ZC3H12D, WASHC4, CWC27, AKAP3, FAM124A, SH3GLB1, MND1, ABTB3, TMEM131L, FRMD4A, NT5C1A, FLJ32955, TTC7A, LHFPL2, ARMH4, ZFHX2, LOC284837, TNC, ADAM12, RIN2,
CDH23, TMEM267, QPCT, SMAD5-AS1, GNAQ, NEIL3, GUCA1C, RAB38, CRPPA, CFAP69, MDGA1, SMG1, VWC2, PLXDC2, AOAH, TPM3, SPOCK1, FAM178B, HECW1, GLCCI1, FOXK1, HK2, FLRT2, SGMS1, PINX1,
PKP4, TRIM8, KIAA1217, GABRB2, CHST11, CA10, PRDM5, SHISAL2B, TMEFF2, DVL2, MIR99AHG, SESN3, KLHL32, ATG3, TRPC5, QPCTL, JADE2, PLA2G4A, RBSN, PRDM11, AFM, INPP4B, SYT9, PHF1, MCPH1,
EHD2, EPYC, FARP1, CFTR, PDRG1, SLC4A11, KCNIP4, MTMR4, PPP1R21, FLJ21408, SREK1IP1, MYLK, EIF4G2, GOT2, LINC00583, LOC388210, HSF5, IQGAP2, TPRG1L, FMN1, NKAIN3, ULK4, TBXAS1, ADARB2, HMCN1,
BMS1, TIAM1, LOC100506532, ZNF365, CTU2, PXDNL, NFIB, AMIGO2, TENM2, CALCR, RCAN3, REST, KCNK10, SGIP1, CHFR, SIM2, SOHLH2, RNLS, BSN, IL17B, GATA4, SYNGAP1, BFSP1, CNTN5, ZC3HAV1,
TAOK2, DNAH5, ARFGEF3, HPS1, VEPH1, VWA5B1, RORA, NXN, GBP4, SYN3, RLIG1, FOXP1, ZNF804B, MYOM1, SIPA1L1, NLRP8, AKAP6, FAM171B, GRM8, CCDC102B, SEMA5A, SNHG29, KIFC1, L3MBTL4, TTC8,
GLIS3, PAIP2B, RSPO4, RNF7, ZNF749, CPEB2, PLD5, LOC440040, LINC01559, SCAF4, ADGRB3, CPN1, PRPF40A, FPR3, SSTR2, KCND3, RNF152, ARFGAP2, TARBP1, THY1, LRRN2, LINC00473, PLCH1, CHRNB3, UNC13C,
PTPRB, PHLDB2, ELAC2, KLHL41, SEMA3D, DNAH17, FCER2, HEATR1, GNPTAB, TACC3, SLBP, DCBLD1, LAMA3, HNRNPM, PNPLA1, CAGE1, SPATA6, ABCC1, MYO10, IL11, SLC24A2, AKAIN1, LSAMP, DNM1, BBS5,
RGS7, CDIN1, TMEM117, MIR9-2HG, FPGT-TNNI3K, MYSM1, NBEA, CRADD, FGD5, MEX3A, ATP2B1, ODAM, PDGFRL, BCAT1, LOC284009, KC6, TMEM129, UNC13B, ALB, MAML3, CHRM5, BOD1L1, LINC00299, KCNK1, BICD1,
CHPT1, NRG1, FLJ45872, HMGCLL1, MGLL, EML5, PCSK5, DOC2A, LOC440600, MANBA, TTC12, ITPA, FMOD, GALNT17, METTL16, ACADL, NCSTN, INKA2, ACOXL, GRM3, TRHR, DOCK2, SKAP1, ATXN7L1, LINC01554,
CSN3, PRDM14, GATA3, PLPP1, GUCY1A2, AMMECR1L, NPFFR1, SAMD12-AS1, SUMF1, ZBED5, ZNF440, ATRNL1, LOC100288336, LZTS2, CD34, AOX2P, LOC100506289, ASAP1, NR2C2, TMOD4, NPHP4, COL6A6, RAC1, CORO2A, NSMCE2,
RAB11FIP4, ASNS, BZW1, TC2N, ESR2, DYNC1I2, PHLDB3, PRIMA1, TTC9, NXPH2, SEPTIN4, GABRA5, IGF2R, TVP23A, ANO6, PSG9, DENND5A, FAT2, HOXA3, SLC44A5, ACTN1, SCOC, HLA-F-AS1, RAP1GAP, GAD2,
RAF1, HTRA1, POU1F1, RORC, LOC100506188, CADPS, GNAI1, SPATA16, RALGPS2, ITPR3, F13A1, TSHZ3, CSTPP1, KCNN1, INCENP, C2orf69, MARCHF1, C9orf153, CLSTN2, SLC7A9, MECOM, THSD4, LATS2, NEK10, TMEM41B,
DNAH6, FSIP1, MTUS1, TRPV1, RFWD3, GRID1, NR5A2, FBXO38, TRDMT1, PPM1E, VAV3, DSP, PRKG2, GRID2, CHMP2B, PAX7, NETO1, COQ8A, SLC6A7, CNBD1, KIF16B, MDN1, PHF10, LOC100288798, ZDHHC21,
KIAA0408, COX6B1, ZBTB16, PTPN14, MAP10, CCL15, STEAP3, CACNG1, GALNT16, LOC284080, EYS, LINC00525, CGA, MCF2L2, LOC100128993, JAK1, MYO18A, ANO4, INO80E, SELE, STK36, DOCK9, CDC42BPA, GRIN2B, EIF2B1,
NUP98, TCF15, CNIH1, KITLG, MPPED2, TBC1D32, ECHDC1, SLC16A4, ZSCAN32, ARHGAP26, CLYBL, QTGAL, ZNF488, NCMAP, RAI14, BRSK2, RLBP1, TENT4A, SLC25A12, TSC22D1, LUZP2, TEX14, LOC100630923, HHAT, ACOT6,
TRPM3, BMP5, BDH1, HLCS, CAND1, MAP9, THSD7B, EMID1, ARG1, MYO9B, MNDA, SPATS2L, RFC3, TNNT3, PLVAP, SLC9A9, SCIN, SNAP25, TNIK, MGAT5B, TMEM219, LOC100506159, GMPS, CTTNBP2, PRKRIP1,
BACH2, ZBTB9, GAS2, SPART, TMEM135, PARD3B, CASC15, EBAG9, ANKRD28, NUGGC, CEP290, SLC37A2, HINT1, FGGY, FANCI, FIRRM, KCTD16, KCNAB1, COA6, BMP6, UBE2QL1, KCNS3, ATP2C2, VCAM1, LRMDA,
SUMO4, SCYL3, BCL6, ACACB, RAD51C, PIEZO2, DOCK5, RNF146, STK24, TAF1L, ANTXRL, SLC66A1, TRIM40, STEAP4, LRRC75A, SLC25A36, RHBDD1, RPSAP52, IL4R, TSHZ2, GRM7, SUSD1, PLAGL1, MED23, LASP1,
CCDC180, KNG1, SHC3, GABRG3, ADAM29, ALDH1L2, STIMATE-MUSTN1, CSGALNACT1, CPLX2, HYLS1, SOX5, CPPED1, PTGFRN, USP24, IGSF21, EPHB2, ZNRF1, NSUN7, DKK2, CAP2, TMEM26, ARHGAP8, LOC401324, LOC286370, EDA,
RDX, KAT6B, GFRAL, ZNF385B, KCNJ3, MAPRE1, CDH12, KANK4, TAFA1, TNFAIP8, LOC100506860, CCN4, PRDM16, SFSWAP, TRIM10, IRF8, CLASP1, FAM194C, ORAI2, C1orf87, SLC5A7, PITRM1, FABP12, KBTBD8, NFX1,
CNNM1, ADAMTSL3, MICU3, RASSF2, KATNAL1, PLEKHA1, LAMA4, DNASE1, STK39, TPCN2, TRIM66, GLT1D1, APAF1, RAPGEF1, KIAA1549, STARD9, LHFPL5, ZNF516, GLI3, HRH1, TYW5, CDS1, SHISA9, HEBP2, SLC22A8,
TLR6, SLC29A4, LIMD1, TNK1, TRIM6, TNS2, MAP4K5, ASIC1, SLC19A4P, CAV2, CENPU, CYP2C18, RSPO2, PKHD1, CACNA1A, ITGB1, SPNS3, SART3, POU6F1, ANKRD44, MYLK3, EPB41L3, CAPS2, FAM241A, FARSB,
ADAMTSL1, IGFL2, SOD2, CAMTA1, EXT2, ABLIM2, KLRF2, DDX20, LOC441666, SLC22A3, A1CF, DDB2, IL1RAP, TDP2, LMNA, MOXD1, CDCA8, CTXN3, DDAH1, SGCD, ME2, NAV2, LOC100133286, SLC35D4, LINC02817,
MEP1A, OSBPL6, ATL1, IMMP2L, ZNF354B, TTC27, SHANK2, CISD2, MYH15, PTPN3, FIGNL2, NPAS2, RNF25, FSTL5, GDAP2, ZHX2, NLRP5, MTMR14, SLC9B2, HGF, HERC4, EPS15L1, CD86, RDH10, EXOC2,
TGFBR3, PAMR1, ITGA8, RMST, PLIN4, AK5, HIVEP2, NCK2, REC114, MTREX, PLEKHA5, SELL, AHCTF1, GNG7, CNTNAP4, ME1, MS4A15, CLUL1, USP2, FOLH1, LINC00593, FOXP2, WDR27, UTP20, ITGA6,
SLIT2, PACSIN3, SPOCK3, CCL28, PLOD2, TTLL11, CHRM3, MICU1, ANKRD27, INSC, ITIH4, ARF1, HELT, SH3PXD2B, CYP1B1-AS1, GTF2H3, TRAP1, SHISA6, CDHR1, CSMD2, FRMD5, LVRN, ABCA13, LOC285627, SLCO3A1,
FHDC1, SGCG, GPR156, ANKRD26P1, CEMIP, TUBA8, TTC29, LOC285692, HMGN4, ABCB1, E2F3, THEMIS, OSER1, TTC41P, PCARE, OXR1, IL38, CLIC5, FOXN3, SYT6, ADD2, PREP, MIR3667HG, GRIA3, THSD7A,
SGPP2, OR51B5, BBOX1, LOC283693, TRIM15, CYP2C19, DYNC2H1, UBE2D3, TAFA4, NFATC1, UMODL1, TIMM17A, GPC5, PSG11, LHFPL6, SYNPO2, LDLRAD4, MVB12B, BORCS5, IL36B, ZFP2, TRMT9B, ARHGAP12, CAV1, EMP1,
PLEKHA7, CARMIL1, MACROH2A2, PLCD4, NTN4, TNFAIP6, C2CD5, LAPTM4B, TRIM35, USP37, MAML2, CNOT9, DDRGK1, ZNF142, DEFB131A, DNM3, IFT140, CERS6, FAM110C, ADGRB1, LOC441204, AP3S2, KIAA0825, ARSB, DAAM1,
PLPPR5, PDE1C, CTCFL, FBXW7, C16orf96, STXBP6, DCHS1, COL4A4, SP110, OTX2-AS1, TP53RK, SRPK1, LEKR1, FBL, SV2C, FBXO25, MYH8, DOCK4, SEMA4D, DELEC1, SCGB2B3P, ZNF815P, BICDL1, TTC32, LOC100128714,
DOCK8, SYNE2, RELN, JHY, MAP3K5, SYCP1, UPK1A, DAG1, RYR2, CHRM2, MYH13, PAG1, TNFRSF11B, ZNF385C, LOC284395, GBP2, MYLK-AS1, GBP7, HSD17B12, DEPTOR, KCNQ1, FAM135B, UBOX5, HOXA4, PDGFC,
MAPKAPK2, AGBL1, CDK10, EBF3, GABRB3, PARVA, CGRRF1, TBC1D4, PBK, CADPS2, ZFR2, LRP5L, BTBD9, CRYL1, RXRG, OPRK1, PLXNA4, SPTLC2, PSG4, DMRT3, KIF13A, XCL1, LOXHD1, CMTM6, PTH,
MAP3K20-AS1, PGBD1, HNRNPA1L2, VIL1, CCNI, HJURP, AQP9, VIP, PEBP4, BLTP3A, ABHD10, ZDHHC14, ETNK2, ITGAV, SLC29A3, FYCO1, TTC6, SNRPA1, PALM2AKAP2, KLF12, RARRES1, SERPINE2, PHLDB1, HELZ, DOCK3,
STK40, SNX10, SCD5, AAK1, CCDC80, KCNB1, HAT1, APOBEC2, ADCY2, HAUS1, CRABP1, RIMS2, SEPTIN7P9, IQGAP3, ZFHX3, GARIN1B, DYRK1B, HS6ST3, EXTL1, MEPE, S1PR2, RAB35, SRI, SLCO5A1, SGPP1,
NCALD, IL36RN, LPA, OCA2, KIAA0319, FAM180A, ERCC6L2-AS1, OC90, PER3, SCP2, STYK1, SLC9B1, NFYA, ANKS1A, HELB, APH1B, CHD6, XXYLT1, LRRC66, TAFA2, FKBP4, ST6GAL2, PRKD3, SMOC2, DPF2,
ZSCAN31, KCNJ6, CPNE8, TXNRD2, TNFRSF10B, COL23A1, ARNT2, PLCZ1, LOC100128276, LDB2, APBA1, MED12L, HAX1, RAD18, AKAP7, SLC2A13, TBC1D3P5, ADAMTS12, CR2, ALDH1L1, AGAP1, FTCDNL1, LINGO2, RBM15, KANSL1L,
URGCP, DPYSL2, RNF13, ASZ1, GARIN5B, CYTH4, LSMEM1, NCOR2, MAP1LC3B, NCOA7, OPCML, ALPK1, HSDL2, SOAT1, ELMO1, PLEKHH2, BANK1, FAAH, PHYH, TRAPPC10, SLC23A2, SYNJ1, STAB1, SLC8A1, MEAK7,
MTSS1, PRKCB, GRXCR1, CFAP263, FLJ33581, C5, RNF123, TFEB, MLF1, ADAMTS5, PRDM2, LMBRD1, FAT3, P2RY14, PTCHD4, THRB, MYRFL, LAMB1, LOC646813, CAMK2D, MYPN, LOC339862, SMAP1, TANC1, TRIM63,
GCK, TMPRSS2, GZF1, LINC01550, MINDY4, MTCL1, LIMA1, ADCY10, AFF3, TAF2, PIP4K2A, CTAGE1, PCYOX1L, ART1, CECR2, SCTR, MTHFSD, NCAM1, PROKR2, TAGLN3, ARHGAP28, OSBPL3, ZIK1, EHMT1, ZNF841,
SORBS2, MTHFD1L, DIP2C, SGSH, SNED1, SPAG1, TTLL7, POLR2B, MXI1, LOC286359, SYCP3, ATG7, MAP3K9, UBE2Z, CHN2, CMSS1, PKD1L3, NELL2, FOXL2, PDE11A, PPP1R12A, UTRN, ELFN2, TNNI3K, TRIM41,
GLP2R, LOC256374, CPNE4, ANO7, LRFN2, RIOK1, DLGAP1, HERC5, FREM1, FSHR, ARHGEF28, CXCL8, RAP1GAP2, MAPK8IP3, DAPP1, CIZ1, ZNF550, KIF1A, RCBTB1, SQOR, KCNQ5, PTPRJ, KRTAP22-1, LRP4, FLNB,
CELF2, PMS1, NCEH1, GABBR2, LCTL, ELP1, TCHP, CREB5, CD55, SLC30A1, ANGPTL1, GBP1, LRRC3B, ESRRB, MBP, TCF12, ANXA13, NRIP2, SNF8, C6orf118, PDE8B, LOC254896, POLG, RNF43, LOC100506869,
SMCHD1, RHBDL2, BMPR1A, BRI3BP, FRMD4B, P2RY12, ADGRF5, CLEC2A, DOP1B, HMGXB4, ROR2, EXOSC7, SLC9A1, CHRNA4, BAZ2B, STAB2, CSNK1E, YKT6, ATE1, TEK, ATRN, GPR87, MAN2A1, CCDC8, COLEC12,
GABRR3, ALOX12B, GIPC1, ELF5, HLTF, TMEM167A, MALT1, STX8, CDX1, CYP4F2, OSTF1, PRKN, DCAF17, ZNF37BP, RREB1, SNX4, KERA, IQCH, NAT10, FSD2, PTPN6, OIT3, MYO7B, DOCK1, FSTL1,
IGF1R, GYG1, NFATC2, JAKMIP1, ME3, BASP1, FAM162B, EEFSEC, OTUD3, STARD4, TCTA, LINC01630, MIGA1, DEDD, MYT1L, NCOA1, NEK11, TULP4, MMP9, C2CD2, ARMC9, CACNA1S, PIK3CB, FAM114A1, ZNF304,
ARL1, DOCK10, CPNE3, IBTK, FBN1, SSR1, ELSPBP1, IGFBP7, RHBDF2, NCKAP1L, MYH4, DPYS, METTL24, CSMD3, MCM9, LOC100131635, ZNF778, DHX29, AMTN, BABAM2
